CREBRF
Homo sapiens, miEAA, NPInter mature

microRNAs (57):
hsa-miR-186-3p hsa-miR-497-3p hsa-miR-372-3p hsa-miR-520f-3p hsa-miR-6838-5p hsa-miR-16-1-3p hsa-miR-20a-3p hsa-miR-181c-3p hsa-miR-373-3p hsa-miR-19a-3p hsa-miR-34a-3p hsa-miR-33b-3p hsa-miR-15b-3p hsa-miR-449b-3p hsa-miR-302b-3p hsa-miR-520d-3p hsa-miR-4262 hsa-miR-15a-3p hsa-miR-302a-3p hsa-miR-107 hsa-miR-1297 hsa-miR-449a hsa-miR-33a-3p hsa-miR-34c-3p hsa-miR-195-3p
hsa-miR-26a-2-3p hsa-miR-424-3p hsa-miR-181a-3p hsa-miR-128-3p hsa-miR-302d-3p hsa-miR-520c-3p hsa-miR-9-3p hsa-miR-526b-3p hsa-miR-17-3p hsa-miR-26b-3p hsa-miR-151a-3p hsa-miR-103a-2-5p hsa-miR-181b-5p hsa-miR-19b-1-5p hsa-miR-106b-3p hsa-miR-302c-3p hsa-miR-216a-3p hsa-miR-3681-3p hsa-miR-520e-3p hsa-miR-27a-3p hsa-miR-93-3p hsa-miR-27b-3p hsa-miR-519d-3p hsa-miR-302e hsa-miR-520b-3p
hsa-miR-101-3p hsa-miR-106a-3p hsa-miR-181d-5p hsa-miR-20b-3p hsa-miR-520a-3p hsa-miR-4465 hsa-miR-144-3p
